# TG(20:3n6/22:1(13Z)/20:5(5Z,8Z,11Z,14Z,17Z))

Organism: Homo sapiens
Source: Harmonizome dataset HMDB Metabolites of Enzymes
Set type: metabolite
Association: protein-metabolite associations by manual literature curation
Measurement: association by literature curation

Genes (34):
- PNPLA3 (patatin like domain 3, 1-acylglycerol-3-phosphate O-acyltransferase)
- LIPE (lipase E, hormone sensitive type)
- LIPC (lipase C, hepatic type)
- LIPF (lipase F, gastric type)
- CPT1B (carnitine palmitoyltransferase 1B)
- LIPA (lipase A, lysosomal acid type)
- MGLL (monoglyceride lipase)
- PNLIPRP2 (pancreatic lipase related protein 2 (gene/pseudogene))
- LPL (lipoprotein lipase)
- APOA5 (apolipoprotein A5)
- PNLIP (pancreatic lipase)
- PLB1 (phospholipase B1)
- CETP (cholesteryl ester transfer protein)
- APOC3 (apolipoprotein C3)
- CEL (carboxyl ester lipase)
- PNPLA4 (patatin like domain 4, phospholipase and triacylglycerol lipase)
- DGAT2 (diacylglycerol O-acyltransferase 2)
- APOE (apolipoprotein E)
- MOGAT2 (monoacylglycerol O-acyltransferase 2)
- DGAT1 (diacylglycerol O-acyltransferase 1)
- PNLIPRP1 (pancreatic lipase related protein 1)
- CPT2 (carnitine palmitoyltransferase 2)
- CES1 (carboxylesterase 1)
- CPT1A (carnitine palmitoyltransferase 1A)
- MTTP (microsomal triglyceride transfer protein)
- APOB (apolipoprotein B)
- MOGAT3 (monoacylglycerol O-acyltransferase 3)
- LIPG (lipase G, endothelial type)
- P4HB (prolyl 4-hydroxylase subunit beta)
- APOA4 (apolipoprotein A4)
- APOA1 (apolipoprotein A1)
- SLC27A1 (solute carrier family 27 member 1)
- MOGAT1 (monoacylglycerol O-acyltransferase 1)
- CD36 (CD36 molecule (CD36 blood group))

Link: http://www.hmdb.ca/metabolites/HMDB53817
